Gene set: 18794102-TableS1
Species: Homo sapiens
Database: Harmonizome dataset GeneSigDB Published Gene Signatures
Study: PMID:18794102
Link: http://genesigdb.org/genesigdb/signaturedetail.jsp?signatureId=18794102-TableS1
Set type: PubMedID
Association: gene-PubMedID associations by PubMedID of publication reporting gene signature
Measurement: association by data aggregation

Genes (340):
COLEC11, DNAJA2, ATP5MG, ATP8A1, SEMA3B, SERPINB5, TEK, RAD50, EPS8, COL6A2, PILRB, DNAJB6, DOK1, ADRA2A, F2R, SPON2, WNT6, THBS4, CASP5, F11R, SNORA67, ATP6V1E2, GLRB, COL3A1, DDX52,
ABCC8, COL6A1, FNTA, EMILIN2, MYO5A, GAK, CRIPTO3, EMILIN1, ABCA6, FGFR3, DDR1, LSP1, PTN, EGFR, DOCK2, BRCA1, KPTN, ACTR3, ATP6V0C, CEP41, DDX39A, ABCC3, FMOD, MGP, VCP,
SERPINF1, ATP6V1C1, COL11A1, COL12A1, COL5A1, OCA2, RANBP9, JAG1, NRTN, TNFRSF12A, COL15A1, PRLR, PTPRF, ATP1B1, ABCC5, PTPRZ1, NUMA1, DHX57, VNN2, MMP12, TXN, CSPG4, SEC63, DNAJC9, DDX49,
CXCR5, FXYD3, C6, ERBB3, SAA2, ATP10A, ERBB2, CDC16, MFAP4, COL8A1, AKAP9, ADGRE5, PPP4R2, ABCC11, LAMC2, ATP6V1B2, TOMM40, VHL, CASP4, MCM8, ATP5F1E, FEZ1, SNORD14E, NCK1, MCM4,
CCL4, EIF4A1, LAMA2, TGFB1, CHI3L1, GRB2, CETN2, MSR1, ATP5ME, NID2, JAK2, RPS6KA5, MID1, COL4A5, CX3CL1, GRB10, PDGFRB, LCP2, SNTB2, SDCBP, RTN4, COL9A3, CCL5, PF4, RYR1,
TUFT1, ABCA8, NOTCH4, IL20, CASP1, RECQL, MYH3, LAMB3, MSN, APOE, SLC16A5, ACVR1, CCR6, ABCA5, EDN2, CCL3, CKLF-CMTM1, C5, LUM, MYLIP, MYO6, CASP8, LIMK1, PTPRB, KIT,
COL8A2, SPINT2, STAT3, MAP4, PIK3R3, CETN3, CLNS1A, EPHB4, ATP1B3, COLEC12, GNA13, HIPK2, ATP5PF, BUB1, CLIC3, CCN2, AP3S1, LAMC1, AFG3L1P, PEX6, CD9, BMI1, CASP10, RUVBL2, CTHRC1,
CASP7, MIR93, SLIT2, COL4A2, IGF1, DNAJB11, CD8A, COL16A1, RNF19A, COL13A1, C1QTNF6, DNAJA4, DDX3X, CASP6, SHC1, SELL, NEO1, C1QB, SPP1, SMARCA5, HOOK3, COL5A2, LAMA3, TFPI2, DNAJC1,
PECAM1, MPZL1, ATP6V1B1, PDGFRA, NEDD9, CKLF, ATP6V1H, COMP, CSF1R, DMD, PCM1, COL2A1, CLIC4, ATP2B1, TTK, TRIO, C7, RECQL4, BGN, TGFBR3, THBS1, ANOS1, ITGB2, CENPF, ATP5F1C,
ATP5F1D, OPHN1, FBLN2, KNTC1, DDX43, SGCB, LAMB1, SLC16A3, EPHA3, ATP2C1, DRC4, MARCO, MAP7, LAMA4, DNAJB4, NRP1, PRC1, PTPRK, VDAC2, ABCB10, COL6A3, ABCA4, MAPT, PSMC4, ABCA12,
COL1A2, EGFL7, ANXA1, ABCA1, FN1, SPARC, SLC12A7, CLIC2, ATP1A1, SNTB1, CXCL10, MTSS1, SOCS2, SORBS1, ATP1A2, C1QTNF3, ABCB6, PDPK1, MCM6, SLC4A11, PLAUR, CAV3, MPST, COL18A1, ABCC2,
TUBGCP2, ABCA3, DNAJA1, DHX40, BAIAP2, VPS4B, EVL, SHC3, ATP2A3, DNALI1, PTPRE, SSPN, VDAC3, PLCE1, ATP6V0D2, C1QA, SLC20A2, MATN3, ATP1A3, FXYD1, SLC16A7, TTF2, KIF11, DDX5, COL10A1,
ADRB2, SLC4A8, ATP6V1E1, EPHB3, NEK2, MCM3, ROBO1, MLF1, LAD1, REPS2, FGFR1, TRIM14, COL1A1, VEGFC, COL4A1, DBN1, RAD51, HOOK1, TST, RANP1, HOOK2, ATP5MC1, EPHA4, CAPZA2, AMFR,
FLNA, SGCE, ATG9A, ATP5MC3, CXCR3, PTPRN2, PLPP1, ROR1, TAP1, ATP5PD, PTPRC, CLIC6, COL17A1, CCT8, SLC4A3
